Organism: Homo sapiens
Source: Enrichr library GTEx Tissues V8 2023
Set type: genes expressed above or below average in a tissue or tissue sample
Resource: https://gtexportal.org/home/

Up-regulated or higher (100):
- CCDC160 (coiled-coil domain containing 160)
- KCNN4 (potassium calcium-activated channel subfamily N member 4)
- ZG16B (zymogen granule protein 16B)
- VGLL1 (vestigial like family member 1)
- ENPP3 (ectonucleotide pyrophosphatase/phosphodiesterase 3)
- SLPI (secretory leukocyte peptidase inhibitor)
- BIK (BCL2 interacting killer)
- MLPH (melanophilin)
- LACRT (lacritin)
- C6orf58 (chromosome 6 open reading frame 58)
- GPR21 (G protein-coupled receptor 21)
- NXPE2 (neurexophilin and PC-esterase domain family member 2)
- PRR4 (proline rich 4)
- CRACR2A (calcium release activated channel regulator 2A)
- ALDH1A3 (aldehyde dehydrogenase 1 family member A3)
- SCNN1A (sodium channel epithelial 1 subunit alpha)
- TRPV4 (transient receptor potential cation channel subfamily V member 4)
- LRRC26 (leucine rich repeat containing 26)
- FUT3 (fucosyltransferase 3 (Lewis blood group))
- TFCP2L1 (transcription factor CP2 like 1)
- LHX8 (LIM homeobox 8)
- SLITRK6 (SLIT and NTRK like family member 6)
- RNASE8 (ribonuclease A family member 8)
- LPO (lactoperoxidase)
- PRSS22 (serine protease 22)
- PIP (prolactin induced protein)
- DEFB1 (defensin beta 1)
- PLPP2 (phospholipid phosphatase 2)
- ANKRD36C (ankyrin repeat domain 36C)
- BPIFB2 (BPI fold containing family B member 2)
- SLC6A14 (solute carrier family 6 member 14)
- ELF5 (E74 like ETS transcription factor 5)
- ODAM (odontogenic, ameloblast associated)
- EHF (ETS homologous factor)
- GALNT3 (polypeptide N-acetylgalactosaminyltransferase 3)
- AZGP1 (alpha-2-glycoprotein 1, zinc-binding)
- TNFSF15 (TNF superfamily member 15)
- TMEM200C (transmembrane protein 200C)
- PIGR (polymeric immunoglobulin receptor)
- TOX3 (TOX high mobility group box family member 3)
- AGR2 (anterior gradient 2, protein disulphide isomerase family member)
- GALNT6 (polypeptide N-acetylgalactosaminyltransferase 6)
- KRT7 (keratin 7)
- CXCL17 (C-X-C motif chemokine ligand 17)
- ASCL3 (achaete-scute family bHLH transcription factor 3)
- PAX3 (paired box 3)
- FAM3D (FAM3 metabolism regulating signaling molecule D)
- GALNT5 (polypeptide N-acetylgalactosaminyltransferase 5)
- MMP7 (matrix metallopeptidase 7)
- ALX1 (ALX homeobox 1)
- DEFB105B (defensin beta 105B)
- MRGPRX3 (MAS related GPR family member X3)
- CHST9 (carbohydrate sulfotransferase 9)
- AGFG2 (ArfGAP with FG repeats 2)
- TMC5 (transmembrane channel like 5)
- GLYATL2 (glycine-N-acyltransferase like 2)
- ZNF552 (zinc finger protein 552)
- FBN3 (fibrillin 3)
- CEACAM6 (CEA cell adhesion molecule 6)
- WFDC2 (WAP four-disulfide core domain 2)
- MIA3 (MIA SH3 domain ER export factor 3)
- GOLM1 (golgi membrane protein 1)
- NAALADL2 (N-acetylated alpha-linked acidic dipeptidase like 2)
- AMTN (amelotin)
- RUNX1 (RUNX family transcription factor 1)
- ERN2 (endoplasmic reticulum to nucleus signaling 2)
- FUT6 (fucosyltransferase 6)
- TCN1 (transcobalamin 1)
- MUC19 (mucin 19, oligomeric (gene/pseudogene))
- MUC16 (mucin 16, cell surface associated)
- FAM3B (FAM3 metabolism regulating signaling molecule B)
- LTF (lactotransferrin)
- TMEM63A (transmembrane protein 63A)
- LYZ (lysozyme)
- CCL28 (C-C motif chemokine ligand 28)
- CRACR2B (calcium release activated channel regulator 2B)
- MYBPH (myosin binding protein H)
- MUC7 (mucin 7, secreted)
- CLDN24 (claudin 24)
- SPINK14 (serine peptidase inhibitor Kazal type 14 (putative))
- SPDEF (SAM pointed domain containing ETS transcription factor)
- PLEKHS1 (pleckstrin homology domain containing S1)
- MMP27 (matrix metallopeptidase 27)
- PANX3 (pannexin 3)
- GALNT4 (polypeptide N-acetylgalactosaminyltransferase 4)
- NKX2-6 (NK2 homeobox 6)
- PRR27 (proline rich 27)
- MUC5B (mucin 5B, oligomeric mucus/gel-forming)
- LRRC31 (leucine rich repeat containing 31)
- GPRC6A (G protein-coupled receptor class C group 6 member A)
- CRISP3 (cysteine rich secretory protein 3)
- RNF183 (ring finger protein 183)
- OTX1 (orthodenticle homeobox 1)
- TGFB2 (transforming growth factor beta 2)
- SOX9 (SRY-box transcription factor 9)
- GALNT7 (polypeptide N-acetylgalactosaminyltransferase 7)
- FUT2 (fucosyltransferase 2 (H blood group))
- PROM1 (prominin 1)
- ENTPD3 (ectonucleoside triphosphate diphosphohydrolase 3)
- FDCSP (follicular dendritic cell secreted protein)

Gene list: Minor Salivary Gland Female 40-49
